GO term: telomerase catalytic core complex
Species: Bos taurus
Database: Gene Ontology annotations
Description: The minimal catalytic core of telomerase is a ribonucleoprotein complex composed of a catalytic reverse transcriptase subunit and an RNA subunit that provides the template for telomeric DNA addition.
Identifier: GO:0000333
Parent terms: is a telomerase holoenzyme complex; is a transferase complex, transferring phosphorus-containing groups
Aspect: cellular component
Evidence codes: IBA biological aspect of ancestor; IEA electronic annotation

Genes annotated directly (1):
- TERT (telomerase reverse transcriptase): part of, IEA; IBA

Complexes and other annotated entities (1):
- lncRNA (ENSBTAG00000068924.1): part of, IEA
